Organism: Homo sapiens
Source: miEAA, miRPathDB GO Biological process mature

microRNAs (9):
- hsa-miR-125a-5p
- hsa-miR-183-5p
- hsa-miR-3153
- hsa-miR-4667-5p
- hsa-miR-4700-5p
- hsa-miR-615-3p
- hsa-miR-6733-5p
- hsa-miR-6739-5p
- hsa-miR-8089

microRNA set: negative regulation of cellular protein catabolic process
